Set: narrow nose
Species: Homo sapiens
Database: Harmonizome dataset HPO Gene-Disease Associations
Description: Interalar distance more than 2 SD below the mean for age, or alternatively, an apparently decreased width of the nasal base and alae. (Human Phenotype Ontology, HP_0000460)
Link: http://compbio.charite.de/hpoweb/showterm?id=HP:0000460
Set type: phenotype
Association: gene-phenotype associations by mapping disease genes to disease phenotypes
Measurement: association by data aggregation

Genes (7):
- ACP5 (acid phosphatase 5, tartrate resistant)
- EYA1 (EYA transcriptional coactivator and phosphatase 1)
- FGFR2 (fibroblast growth factor receptor 2)
- GJA1 (gap junction protein alpha 1)
- SCARF2 (scavenger receptor class F member 2)
- TP63 (tumor protein p63)
- TWIST1 (twist family bHLH transcription factor 1)
